GO term: UDP catabolic process
Species: Macaca mulatta
Database: Gene Ontology annotations
Description: The chemical reactions and pathways resulting in the breakdown of UDP, uridine (5'-)diphosphate.
Identifier: GO:0006256
Synonyms: UDP breakdown; UDP catabolism; UDP degradation
Parent terms: is a pyrimidine ribonucleoside diphosphate catabolic process; is a pyrimidine ribonucleotide catabolic process; is a UDP metabolic process
Aspect: biological process
Evidence codes: IBA biological aspect of ancestor; IEA electronic annotation

Genes annotated directly (3):
- ENTPD5 (ectonucleoside triphosphate diphosphohydrolase 5): involved in, IBA
- ENTPD7 (ectonucleoside triphosphate diphosphohydrolase 7): involved in, IBA
- ENTPD4 (ectonucleoside triphosphate diphosphohydrolase 4): involved in, IBA; IEA
